Organism: Homo sapiens
Source: Enrichr library lncHUB lncRNA Co-Expression
Set type: genes whose expression correlates most with the named gene across public RNA-seq samples
Resource: https://amp.pharm.mssm.edu/lnchub/

Genes (100):
AADACL2, ABCC1, ACTL6A, ACTRT3, ADAM17, ADAM23, ADH7, ADPGK, ANKUB1, ATP1B3, BLMH, C21orf91, CCDC190, CCT4, CEBPZOS, CEP20, CEP76, COA6, COCH, COMMD2, COX7A2L, CYP4F11, DCC, DHX35, DHX36,
DMRT3, DZIP1L, EDDM13, EIF2A, ENTPD3, FAM237A, FBN2, FBXO27, FGFBP2, FREM2, FXR1, FZD10, GCLC, GCNT2, GMPS, GPR149, GRM1, HAP1, JAKMIP2, LCLAT1, LRRC4, ME1, MERTK, MRPL30, MTHFD2,
NDUFB5, NMNAT3, OR10S1, OR51C1, OR51F2, OR51L1, OR51S1, OR51T1, OR6C70, PFN2, PGBD5, PGD, PLD1, POLR2D, PRDM13, PRKX, PSMD11, PTDSS1, RAB6B, RALB, RIT1, RNF7, RPL35A, SCN9A, SELENOI,
SEPTIN10, SFT2D3, SFXN1, SLC25A36, SLC35G1, SLC7A11, SLC9A9, SOST, SOX2, SPAST, SRPRB, SRXN1, STARD7, TAF1B, TALDO1, TFRC, THOC3, TMEM116, TMEM117, TMEM17, TSEN15, TUFT1, USP39, ZBTB38, ZNF639

Gene set: LINC01957
